Term: fundus albipunctatus
Species: Homo sapiens
Database: DISEASES (Jensen lab), knowledge channel; confidence from 1 to 5
Description: A fundus dystrophy that is characterized by discrete uniform white dots over the entire fundus with greatest density in the midperiphery and no macular involvement.
Identifier: DOID:11105
Synonyms: pigmentary retinal dystrophy; RDH5-RELATED DISORDERS
Parent terms: is a retinal disease; is a fundus dystrophy

Genes annotated directly (3):
- RDH5 (retinol dehydrogenase 5): confidence 5, MedlinePlus
- RLBP1 (retinaldehyde binding protein 1): confidence 5, MedlinePlus
- RPE65 (retinoid isomerohydrolase RPE65): confidence 5, MedlinePlus
